Organism: Homo sapiens
Source: GenCC gene-disease validity submissions

Genes (1):
- TPM3 (tropomyosin 3): moderate (semidominant, Ambry Genetics); strong (autosomal recessive, Labcorp Genetics (formerly Invitae)) PMID:1219661 PMID:10619715; strong (semidominant, PanelApp Australia) PMID:7704029 PMID:17376686

Disease: congenital myopathy 4B, autosomal recessive
Identifier: MONDO:0012239
